ZNF18 (zinc finger protein 18)
Homo sapiens, ChEA3 tissue library, pancreas

Content: genes co-expressed with the factor in samples of this tissue

Co-expressed genes (300):
ZNF485 LTV1 SLC6A16 SF3A3 UBLCP1 DDX59 STYX PDHX SRFBP1 RP11-366M4.1 NFYB SPRTN ANKRD20A7P UTP15 LINS1 VRK1 GLMN TFAM ASTE1 ESF1 RP11-613M5.2 PHAX TMEM225 HTR7P1 METTL18
AC068042.1 MTRF1 CTD-2158P22.1 CEP70 KIAA1586 HENMT1 CEP19 ANP32E HSD3BP3 SMCO1 DDX10 CTC-559E9.6 KATNA1 TIPIN SHLD2 OR6M2P SIRT4 QRSL1 TRBV8-1 GTF2E1 PRPF38A RP11-331F4.4 SRP54-AS1 RP1-228H13.1 TRDMT1
RPL21P1 NACA DEPDC4 ZNF235 GPR18 USP1 REG1CP WDR53 DTD2 TRMT10C AKAP10 CH17-212P11.6 OMA1 CDKL3 PHF7 SLC35G1 MEMO1 TMIGD2 RBPJL ZNF684 PUM3 TRBV12-2 PARG RP11-51O6.1 CAMKMT
TRBV5-2 ITGB3BP PWP1 RPL21P28 EIF3M DBF4 NAE1 CLNS1A RP11-16F15.2 ZNF484 GIN1 RPL7P8 ABRAXAS2 ZC3H15 RPL23AP61 DNAJC8 RPL7P38 FGFR1OP2 SLF1 TMEM81 SNRNP40 TSACC C1GALT1C1L RRP15 RBM34
DCUN1D1 RP11-734J24.1 RP11-400K9.1 RNF34 ZNF569 ZNF222 MED21 NUFIP1 THAP10 RP4-756H11.5 NUP54 ORC5 METAP2 CTD-2356P16.6 TAF5 RPL7P6 UCHL5 EID3 RPL7AP6 RPL21P2 CLEC2B NSUN3 FAM216A RP11-267J23.1 OPA1
TTC1 NUP35 CAPZA1 KLRG1 MRPS9 GTF2H2C_2 RPL21P18 POLR3C MYLK2 PIBF1 TIGAR PPWD1 VCPKMT NOL10 RPL21P65 HSPA14 MTIF2 LYAR DAP3 RP11-451M19.2 HNRNPCP1 RP11-564D11.3 RPL7P37 RP11-151F5.2 CYP21A1P
CUTC SFR1 EDRF1 AC002310.17 ZNF239 CCDC43 NSMCE4A RP4-595K12.2 RPL21P111 ZFP69 MYCBP CNEP1R1 CCDC28A-AS1 MAP7D3 RPL5P22 PPP2R3C ZNF57 RPL21P131 RPL21P8 TFB2M ZNF227 TAS2R14 RPL21P127 TLR7 HAT1
AIRIM C1QBP RPL5P1 RP11-407P2.1 FANCB RIOK1 GEMIN2 SNX7 ATG4C GTF2F2 ZNF487 POC5 CDC40 RPL21P120 CENPS-CORT RPF2 MAK16 TBCE CEP57L1 NIFK RP11-112N19.2 HSP90AA4P TAF1A OXNAD1 CCDC59
NPM1P24 HAUS1 RPL21P33 FSAF1 PRPF18 RP11-561B11.2 ZNF23 RP11-383G10.3 NACA2 RFC3 BCCIP SUV39H2 CPSF3 CWC22 RPL7P24 RP11-64C12.3 PBDC1 PTPN4 AC090602.2 SHLD3 RPS27P14 SDHB C11orf65 RPL21P104 TNFSF4
ZNF567 RP11-693N9.2 TAF12 MFAP1 AQP12A NPM1P9 ANKRD62 TIMM21 ZNF534 RP11-777J24.1 RPS23 RP11-713C19.2 POLR2D ZSCAN16 SLC22A16 RPL21P4 RPL26P19 RPL17P33 RP11-114H23.3 NPM1P46 PRMT3 RPL21P107 ZCCHC9 FAM151B RP11-326L17.1
DIMT1 ZNF30 SMC6 MAPDA SASS6 NUP88 CTC-369M3.1 LRRC40 TSEN15 FAAHP1 ERCC8 CEP170P1 DNA2 NVL RP11-118H4.1 ATF7IP2 ARV1 TIMM17A CCM2L ZNF461 MRPL44 ZNF680 BRMS1L RPL5P3 EBNA1BP2
LRIF1 CARNMT1 RPL23AP3 CSNK1G3 FSIP1 NPM1P48 CDYL RTN4IP1 GTF2B DENND10 CDC123 TXNL4B NUDT19 GLIPR1L1 MNAT1 SUPV3L1 CCDC7 RPL21P42 MYL12A GCFC2 RPL3P1 RP11-403I13.4 C18orf54 DDX47 TSLIG2
